Organism: Homo sapiens
Source: Enrichr library Orphanet Augmented 2021
Set type: genes associated with a disease
Resource: http://www.orphadata.org/

Genes (102):
TEPSIN, ZNF710, LRCH4, SH3BP1, MICAL1, VASP, ATXN7L3, PPP1R12C, LRP10, SLC12A9, CSNK1D, TBC1D10B, TBC1D10A, XYLT1, CTDSP2, LASP1, KHNYN, ZMIZ1, ZNF319, VPS37C, TSC22D4, N4BP1, ZBTB22, TRAPPC14, SLC38A10,
GNB2, NDST2, HPS6, TMEM127, WDTC1, ARAP1, LMF2, POFUT2, CDC42SE1, CYBC1, MARK2, MGAT1, CHPF2, LIMK2, HELZ2, TBC1D2B, PLEKHO2, RAB35, EML3, PPP1R18, RABEP2, AP5B1, GAK, FBRS, ELL,
MBOAT7, PGAP6, CTDSP1, INTS15, PNPLA6, RNF31, MYO9B, STX5, ZNF865, RXRB, ZNF646, SETD1B, CYB561D1, RARA, SLC35C1, B3GNT8, DGKQ, XPO6, PCNX3, SEPTIN9, MIDN, WWP2, CANT1, CTDP1, CCDC97,
BAHD1, MRTFA, ARHGEF2, METRNL, SLC9A8, PPP1R9B, MAN2B2, FHIP1B, ARHGEF18, DNM2, SIRT6, ZDHHC18, OS9, MAPKAPK2, GMIP, SUN2, PLEKHM1, CCDC71, CSK, RAPGEF1, SLC9A1, MAN2B1, GRK2, ARHGDIA, SBNO2,
GNAI2, ZNF513

Gene list: Desbuquois syndrome ORPHA:1425
